Nucleotide excision repair
Homo sapiens, Enrichr library BioPlanet 2019

Set type: genes taking part in a curated pathway
Resource: https://tripod.nih.gov/bioplanet/

Genes (58):
CCNH, CDK7, CETN2, CUL4A, CUL4B, DDB1, DDB2, ERCC1, ERCC2, ERCC3, ERCC4, ERCC5, ERCC6, ERCC8, GTF2H1, GTF2H2, GTF2H3, GTF2H4, GTF2H5, LIG1, MNAT1, PCNA, POLD1, POLD2, POLD3,
POLD4, POLE, POLE2, POLE3, POLE4, POLR2A, POLR2B, POLR2C, POLR2D, POLR2E, POLR2F, POLR2G, POLR2H, POLR2I, POLR2J, POLR2K, POLR2L, RAD23A, RAD23B, RBX1, RFC1, RFC2, RFC3, RFC4, RFC5,
RPA1, RPA2, RPA3, RPA4, TCEA1, XAB2, XPA, XPC
